Organism: Homo sapiens
Source: Probes & Drugs

Targets (20):
- EGFR (epidermal growth factor receptor): biochemical pActivity 6.16; cellular pActivity 5.66
- FFP: biochemical pActivity 4.6
- KMT2A (lysine methyltransferase 2A): biochemical pActivity 4.72
- MAPT (microtubule associated protein tau): biochemical pActivity 4.88
- MEN1 (menin 1): biochemical pActivity 4.72
- PDGFRA (platelet derived growth factor receptor alpha): cellular pActivity 4.0
- PDGFRB (platelet derived growth factor receptor beta): cellular pActivity 4.0
- PRKCA (protein kinase C alpha): biochemical pActivity 4.5
- PRKCB (protein kinase C beta): biochemical pActivity 4.5
- PRKCD (protein kinase C delta): biochemical pActivity 4.5
- PRKCE (protein kinase C epsilon): biochemical pActivity 4.5
- PRKCG (protein kinase C gamma): biochemical pActivity 4.5
- PRKCH (protein kinase C eta): biochemical pActivity 4.5
- PRKCI (protein kinase C iota): biochemical pActivity 4.5
- PRKCQ (protein kinase C theta): biochemical pActivity 4.5
- PRKCZ (protein kinase C zeta): biochemical pActivity 4.5
- PRKD1 (protein kinase D1): biochemical pActivity 4.5
- PRKD3 (protein kinase D3): biochemical pActivity 4.5
- RORC (RAR related orphan receptor C): biochemical pActivity 4.6
- SRC (SRC proto-oncogene, non-receptor tyrosine kinase): biochemical pActivity 4.3

Compound: CGP-53353
